Cell type: Dermal cell, Hair follicle
Species: Mus musculus
Database: CellMarker 2.0
Papers: Single-cell Transcriptome Profiling reveals Dermal and Epithelial cell fate decisions during Embryonic Hair Follicle Development. Theranostics 2020 (PMID 32685006)
Tissue: Hair follicle
Condition: normal

Marker genes (2):
- Lum (lumican): experiment (PMID 32685006)
- Col1a1 (collagen, type I, alpha 1): experiment (PMID 32685006)
